# NHA

Organism: Homo sapiens
Source: Harmonizome dataset CCLE Cell Line Gene CNV Profiles
Set type: cell line
Association: gene-cell line associations by copy number variation of gene across cell lines
Measurement: copy number variation by microarray

NHA is a cell line derived from normal (healthy) human astrocyte cells. (Experimental Factor Ontology, EFO_0002777)

High copy number (20):
- RPH3AL (rabphilin 3A like (without C2 domains))
- BIN1 (bridging integrator 1)
- TTTY22 (testis expressed transcript, Y-linked 22)
- PRSS46P (serine protease 46, pseudogene)
- THAP4 (THAP domain containing 4)
- TMPRSS11E (transmembrane serine protease 11E)
- BOK (BCL2 family apoptosis regulator BOK)
- MED15P9 (mediator complex subunit 15 pseudogene 9)
- CCDC74B (coiled-coil domain containing 74B)
- SMPD4 (sphingomyelin phosphodiesterase 4)
- MZT2B (mitotic spindle organizing protein 2B)
- TUBA3E (tubulin alpha 3e)
- USP25 (ubiquitin specific peptidase 25)
- ATG4B (autophagy related 4B cysteine peptidase)
- DTYMK (deoxythymidylate kinase)
- FAR2P2 (fatty acyl-CoA reductase 2 pseudogene 2)
- VMA22 (vacuolar ATPase assembly factor VMA22)
- IMP4 (IMP U3 small nucleolar ribonucleoprotein 4)
- PTPN18 (protein tyrosine phosphatase non-receptor type 18)
- ING5 (inhibitor of growth family member 5)

Low copy number (9):
SCGB2A2, SPNS3, SLC15A5, SMIM3, LCE3D, SDHAP2, DPP10, TANC1, LOC729737
